proteasome accessory complex
Xenopus laevis, Gene Ontology annotations

A protein complex, that caps one or both ends of the proteasome core complex and regulates entry into, or exit from, the proteasome core complex.

Identifier: GO:0022624
Parent terms: is a protein-containing complex; part of proteasome complex; part of intracellular anatomical structure
Child terms with annotated genes: proteasome regulatory particle (9); proteasome activator complex (5)
Aspect: cellular component
Evidence codes: IEA electronic annotation; ISS sequence or structural similarity

Genes annotated directly (3):
- psmc2.L (proteasome 26S subunit, ATPase 2 L homeolog): part of, ISS
- psmc3.S (proteasome 26S subunit, ATPase 3 S homeolog): part of, ISS
- psmc5.S (proteasome 26S subunit, ATPase 5 S homeolog): part of, ISS

Genes annotated directly: part of, IEA (5):
psmd1.S psmd2.L psmd1.L psmd2.S psmd14.S

Further genes annotated to more specific terms (10):
psmd8.S, sem1.S, psme1.S, psme2.L, psme1.L, psme3.L, psme3.S, psmd7.L, psmd8.L, psmd7.S
